Organism: Homo sapiens
Source: miEAA, miRBase Seed family mature

microRNAs (2):
hsa-miR-135b-5p hsa-miR-135a-5p

microRNA set: AUGGCUU
